microRNA: hsa-miR-10399-3p
Species: Homo sapiens
Database: DIANA-TarBase v9

Targets supported by HITS-CLIP (136):
TRIP12, CAV1, CDCA7L, ABL2, SNX27, EIF4EBP2, EIF2AK3, SIX4, UBE3A, TOGARAM1, B3GLCT, UCP2, SUMF2, AHDC1, OXSR1, NDUFV1, DNMBP, AARSD1, BTBD8, TRAPPC1, RARS1, VEGFA, SNRNP200, SEC11C, FUT8,
PRDM2, LRP6, PIP4K2B, NUP107, STEAP3, GAN, TRRAP, WARS1, KIFC1, MSN, TRPM7, SARS1, DIS3, MARCHF6, HIPK1, CLCN7, LAPTM4A, SCHIP1, PHLDA1, DHX38, CEP350, CPVL, IGFBP4, ILF3, NRDC,
RPS25, PDE7A, SBF2, KTN1, IQCJ-SCHIP1, MARS1, FBXL4, DENND6A, EZH2, SP3, PBRM1, TRIO, PREP, MSL1, SETDB1, TRMT6, REV3L, CDK6, HIPK3, SPTBN1, KDM5C, FUBP3, CUX1, EIF4E2, ZNF706,
MSRA, HDLBP, KIF1C, WDFY3, XPC, UBXN7, NIT1, UTP18, PRKDC, CLPTM1L, CLTC, SHMT2, SOX4, CPSF6, BCOR, KPNB1, XPO1, KRT8, KDM3B, TMX2, FGD6, TMEM267, SPAG9, PRP4K, PTPRF,
AP4B1, CDC42BPA, HECTD4, POLG2, PBX3, CAPN2, SPTBN2, PES1, TP53BP1, PCDHB9, PLOD2, UBE3C, PAPOLA, R3HDM2, CTNND2, DST, SHPRH, ETNK1, MICAL3, DYNC1H1, CD81, JUN, CLUH, PPP2CA, NAPG,
JOSD1, SMARCD2, BCL2, ACVR1B, ERAL1, ASH1L, INSIG1, TBC1D9, CNOT3, ARHGAP1, ENSG00000258830
